Organism: Arabidopsis thaliana
Source: Gene Ontology annotations
Aspect: biological process
Evidence codes: IDA direct assay

Genes annotated directly (2):
- AT5G35100: acts upstream of or within, IDA PMID:35199452
- ROC4 (rotamase CYP 4): acts upstream of or within, IDA PMID:16928193

GO term: protein peptidyl-prolyl isomerization
The modification of a protein by cis-trans isomerization of a proline residue.
Identifier: GO:0000413
Synonyms: protein proline isomerization
Parent terms: is a peptidyl-proline modification
